Organism: Mus musculus
Source: Gene Ontology annotations
Aspect: biological process
Evidence codes: IMP mutant phenotype; ISO sequence orthology

Genes annotated directly (3):
- Ifng (interferon gamma): acts upstream of or within, ISO PMID:16280321
- Ret (ret proto-oncogene): acts upstream of or within, IMP (occurs in neuroblast (sensu Vertebrata)) PMID:23872421
- Ercc6 (excision repair cross-complementing rodent repair deficiency, complementation group 6): involved in, ISO

GO term: positive regulation of peptidyl-serine phosphorylation of STAT protein
Any process that activates or increases the frequency, rate or extent of the phosphorylation of a serine residue of a STAT (Signal Transducer and Activator of Transcription) protein.
Identifier: GO:0033141
Parent terms: is a positive regulation of peptidyl-serine phosphorylation; is a regulation of peptidyl-serine phosphorylation of STAT protein
Regulates: positively regulates serine phosphorylation of STAT protein
